Gene set: itga1
Organism: Homo sapiens
Source: Harmonizome dataset GeneRIF Biological Term Annotations
Set type: biological term
Association: gene-biological term associations from literature-supported statements describing functions of genes
Measurement: association by literature curation
integrin, alpha 1. This gene encodes the alpha 1 subunit of integrin receptors. This protein heterodimerizes with the beta 1 subunit to form a cell-surface receptor for collagen and laminin. The heterodimeric receptor is involved in cell-cell adhesion and may play a role in inflammation and fibrosis. The alpha 1 subunit contains an inserted (I) von Willebrand factor type I domain which is thought to be involved in collagen binding. [provided by RefSeq, Jul 2008] (NCBI Entrez Gene Database, 3672)

Genes (3):
PELO, ITGA2, ITGA1
